meiosis I cell cycle process
Danio rerio, Gene Ontology annotations

A process that contributes to the first meiotic division. The first meiotic division is the reductive division resulting in the separation of homologous chromosome pairs.

Identifier: GO:0061982
Synonyms: first meiotic cell division
Parent terms: is a meiotic cell cycle process
Child terms with annotated genes: meiotic DNA repair synthesis (2); resolution of meiotic recombination intermediates (8); meiosis I (36); G2/MI transition of meiotic cell cycle (1); meiotic DNA double-strand break formation (4)
Aspect: biological process
Evidence codes: IMP mutant phenotype

Genes annotated directly (1):
- adad1 (adenosine deaminase domain containing 1 (testis-specific)): acts upstream of or within, IMP PMID:37552671

Further genes annotated to more specific terms (38):
- atm (ATM serine/threonine kinase)
- bag6l (BCL2 associated athanogene 6, like)
- cenpx (centromere protein X)
- e2f5 (E2F transcription factor 5)
- firrm (fignl1 interacting regulator of recombination and mitosis)
- gb:ex154042 (expressed sequence EX154042)
- hormad1 (HORMA domain containing 1)
- iho1 (interactor of HORMAD1 1)
- m1ap (meiosis 1 associated protein)
- mei4 (meiosis-specific, MEI4 homolog (S. cerevisiae))
- meiob (meiosis specific with OB-fold)
- meioc (meiosis specific with coiled-coil domain)
- mlh1 (mutL homolog 1, colon cancer, nonpolyposis type 2 (E. coli))
- mnd1 (meiotic nuclear divisions 1 homolog (S. cerevisiae))
- mre11a (MRE11 homolog A, double strand break repair nuclease)
- msh5 (mutS homolog 5)
- mus81 (MUS81 structure-specific endonuclease subunit)
- ndc80 (NDC80 kinetochore complex component)
- prdm9 (PR domain containing 9)
- pttg1 (PTTG1 regulator of sister chromatid separation, securin)
- rad51d (RAD51 paralog D)
- rad54b (RAD54 homolog B)
- rad54l (RAD54 like)
- rmi1 (RMI1, RecQ mediated genome instability 1, homolog (S. cerevisiae))
- rnf212 (ring finger protein 212)
- sgo2 (shugoshin 2)
- shoc1 (shortage in chiasmata 1)
- si:ch211-199g17.9 (si:ch211-199g17.9)
- slx4 (SLX4 structure-specific endonuclease subunit homolog (S. cerevisiae))
- smc1b (structural maintenance of chromosomes 1B)
- spata22 (spermatogenesis associated 22)
- sycp1 (synaptonemal complex protein 1)
- tdrd9 (tudor domain containing 9)
- terb2 (telomere repeat binding bouquet formation protein 2)
- tex15 (testis expressed 15, meiosis and synapsis associated)
- top2a (DNA topoisomerase II alpha)
- top2b (DNA topoisomerase II beta)
- trip13 (thyroid hormone receptor interactor 13)
